# palmitoyl hydrolase activity

Organism: Gallus gallus
Source: Gene Ontology annotations
Aspect: molecular function
Evidence codes: IEA electronic annotation

Catalysis of a hydrolase reaction that removes a palmitoyl moiety from some substrate.

Genes annotated directly (1):
- PPT1 (palmitoyl-protein thioesterase 1): enables, IEA

Further genes annotated to more specific terms (13):
- A0A8V0ZAK7
- ABHD10 (abhydrolase domain containing 10)
- ABHD13 (abhydrolase domain containing 13)
- ABHD17A (abhydrolase domain containing 17A)
- ABHD17B (abhydrolase domain containing 17B)
- ABHD17C (abhydrolase domain containing 17C)
- CLN5 (ceroid-lipofuscinosis, neuronal 5)
- DESI1 (desumoylating isopeptidase 1)
- DESI2 (desumoylating isopeptidase 2)
- LYPLA1 (lysophospholipase 1)
- LYPLA2 (lysophospholipase 2)
- LYPLAL1 (lysophospholipase like 1)
- SYNJ2BP (synaptojanin 2 binding protein)

Identifier: GO:0098599
Parent terms: is a hydrolase activity
Child terms with annotated genes: palmitoyl-(protein) hydrolase activity (14)
